# Glomus vagale tumors

Organism: Homo sapiens
Source: Enrichr library Rare Diseases AutoRIF ARCHS4 Predictions
Set type: genes associated with a disease
Resource: https://amp.pharm.mssm.edu/geneshot/

Genes (200):
ABLIM3, AC013461.1, AC255361.1, ACTN1, ADGRA2, ADRM1, AFAP1, AFAP1L1, AKT1S1, AP2M1, ARHGEF17, ATG9A, ATP2A1, BAG3, BCAR1, BCAR3, BDNF, BNC1, BOK, CALU, CAND2, CASQ1, CAV1, CAVIN1, CCDC85B,
CCDC86, CCDC9B, CCN1, CD151, CD248, CDC42EP1, CFL2, CHPF, CLTB, COL1A1, COL4A2, COL6A1, COL6A2, COQ8A, CORO6, CRAT, CREB3L1, CRIM1, CSPG4, CSRP1, CTIF, CYB5R3, CYC1, CYTH3, DAB2IP,
DAPK3, DKK3, DLC1, DVL1, EFEMP2, EHD2, FHL1, FHL2, FHL3, FITM1, FKBP10, FN1, FOSL1, FOXD1, FXYD1, GAMT, GAS2L1, GAS6, GIPC1, GOT1, GPC1, GYS1, HSPB2-C11orf52, HSPB6, HSPB8,
IGFBP7, INF2, INPP5A, ITGB1, JCAD, JPH2, KANK2, KCNJ12, KEAP1, KIF1C, KIFC3, KIRREL1, KLC2, KLHL21, KLHL41, LAMC1, LARP6, LATS2, LGALS1, LMNA, LOX, LOXL1, LOXL2, LRRC32, LTBP2,
LZTS2, MAF1, MAP4, MAPK12, MARVELD1, MCAM, MDH2, MFN2, MICAL2, MLF2, MRGPRF, MSRB3, MXRA8, MYADML2, MYBPC1, MYL1, MYL9, MYO1C, MYOM3, MYPN, NFIC, NHERF2, NID1, OBSCN, OPTN,
PACSIN3, PARVA, PDGFRB, PDLIM7, PEAR1, PFKM, PHLDA3, PIP5K1C, PLOD1, PLPP7, POLR3H, POPDC3, PPP1R3C, PVR, PXDN, RAB11FIP5, RAD23A, RANGAP1, RASIP1, RCN3, RPL3L, RRAS, RUSC2, SCARF2, SCN1B,
SCN4A, SELENOM, SGCA, SGCG, SH3RF3, SHANK3, SHC1, SHISA4, SLC12A4, SLC20A2, SLC25A4, SNTA1, SORBS3, SPEG, SPG7, SRL, SRM, STK25, SVIL, SYDE1, SYNM, SYNPO, SYPL2, TAGLN, TCAP,
TEAD4, TGFB1I1, THY1, TMEM115, TMEM184B, TMEM38A, TMEM52, TNFRSF12A, TNNC2, TNNI2, TNNT3, TNS2, TPM2, TRAM2, TSPAN9, TUBB6, UBTD1, VASN, VEGFC, WNT5B, YBX3, ZBTB47, ZCCHC24, ZNF358, ZNF469
